Tremor, Muscle
Homo sapiens, DisGeNET, curated associations

UMLS: C0235082
Class: Sign or Symptom

Associated genes (9):
- ACHE (acetylcholinesterase (Yt blood group)): score 0.30; CTD; 1 papers
- ADORA2A (adenosine A2a receptor): score 0.30; CTD; 1 papers
- ADRB2 (adrenoceptor beta 2): score 0.30; CTD; 4 papers
- ATP7A (ATPase copper transporting alpha): score 0.30; CTD; 1 papers
- CHRM4 (cholinergic receptor muscarinic 4): score 0.30; CTD; 1 papers
- CYP2D6 (cytochrome P450 family 2 subfamily D member 6 (gene/pseudogene)): score 0.30; CTD; 1 papers
- HTR1A (5-hydroxytryptamine receptor 1A): score 0.30; CTD; 1 papers
- SCN8A (sodium voltage-gated channel alpha subunit 8): score 0.30; CTD; 1 papers
- TRH (thyrotropin releasing hormone): score 0.30; CTD; 2 papers
